Phenotype: abnormal cerebellar cortex morphology
Species: Mus musculus
Database: Mouse Genome Informatics, Mammalian Phenotype annotations of single-gene genotypes
Description: any structural anomaly of the thin mantle of grey matter that covers the surface of each cerebral hemisphere, including the six layers of nerve cells and the nerve pathways that connect them; together, these regions are responsible for the processes of conscious thought, perception, emotion and memory as well as advanced motor function
Identifier: MP:0004097
Parent terms: is a abnormal cerebellum morphology
Child terms with annotated genes: abnormal cerebellum vermis morphology (39); abnormal cerebellum fissure morphology (11); abnormal cerebellar layer morphology (263); abnormal cerebellar hemisphere morphology (9); abnormal cerebellum anterior lobe morphology (11); abnormal flocculonodular lobe morphology (1); abnormal cerebellum posterior lobe morphology (8); abnormal cerebellum lobule morphology (73)

Genes whose perturbation gives this phenotype (24):
- Aifm1 (apoptosis-inducing factor, mitochondrion-associated 1): Aifm1<Hq>/Aifm1<Hq> PMID:12353028; Aifm1<Hq>/Y PMID:12353028
- Cdk5 (cyclin dependent kinase 5): Cdk5<tm1Kul>/Cdk5<tm1Kul> PMID:8855328
- Kif14 (kinesin family member 14): Kif14<tm1Tskk>/Kif14<tm1Tskk> PMID:23308235; Kif14<lag>/Kif14<lag> PMID:23308235
- Hgs (HGF-regulated tyrosine kinase substrate): Hgs<tn>/Hgs<tn> PMID:6024256
- Pura (purine rich element binding protein A): Pura<tm1Kkh>/Pura<tm1Kkh> PMID:12972605
- Reln (reelin): Reln<rl-4J>/Reln<rl-4J>; Reln<rl-8J>/Reln<rl-8J>; Reln<rl-tg>/Reln<rl-tg> PMID:7972007
- Sumf1 (sulfatase modifying factor 1): Sumf1<Gt(RST760)Byg>/Sumf1<Gt(RST760)Byg> PMID:17360554
- Pomk (protein-O-mannose kinase): Pomk<Gt(OST243203)Lex>/Pomk<Gt(OST243203)Lex> PMID:21746835
- fm (foam cell reticulosis): fm/fm PMID:4360771
- Gnptab (N-acetylglucosamine-1-phosphate transferase, alpha and beta subunits): Gnptab<nym>/Gnptab<nym> PMID:25107912
- Trp53 (transformation related protein 53): Trp53<tm1.1Manf>/Trp53<tm1.1Manf> PMID:24013501
- Pnkp (polynucleotide kinase 3'- phosphatase): Pnkp<tm1Pmc>/Pnkp<tm1Pmc> PMID:26290337
- Cacna1g (calcium channel, voltage-dependent, T type, alpha 1G subunit): Cacna1g<em1Ftan>/Cacna1g<em1Ftan> PMID:31229688; Cacna1g<em1Ftan>/Cacna1g<+> PMID:31229688
- Adgrg1 (adhesion G protein-coupled receptor G1): Adgrg1<tm1Lex>/Adgrg1<tm1Lex> PMID:19515912; Adgrg1<tm1Dgen>/Adgrg1<tm1Dgen>
- Mid1 (midline 1): Mid1<tm1Mero>/Y PMID:20181585
- Plxnb2 (plexin B2): Plxnb2<tm1Matl>/Plxnb2<tm1Matl> PMID:17409257
- Kcnj6 (potassium inwardly-rectifying channel, subfamily J, member 6): Kcnj6<wv>/Kcnj6<wv> PMID:11596045; Kcnj6<wv>/Kcnj6<wv> PMID:4118891
- Zfp423 (zinc finger protein 423): Zfp423<nur12>/Zfp423<nur12> PMID:17151198; Zfp423<tm1Reed>/Zfp423<tm1Reed> PMID:17524391
- Grid2 (glutamate receptor, ionotropic, delta 2): Grid2<ho-4J>/Grid2<ho-4J> PMID:11672610
- Gm2a (GM2 ganglioside activator protein): Gm2a<tm1Rlp>/Gm2a<tm1Rlp> PMID:9223328
- Gnas (GNAS complex locus): Gnas<tm1Lsw>/Gnas<+> PMID:9671744
- Wnt1 (WNT family member 1): Wnt1<sw>/Wnt1<sw>
- Idua (iduronidase, alpha-L): Idua<tm1Efn>/Idua<tm1Efn> PMID:12576554
- stu (stumbler): stu/stu PMID:7225892

Further genes annotated to more specific terms (278):
Cacna2d2, Eef1a2, Golga2, Chmp1a, Mecp2, Foxp2, Ube4b, Ccnd2, Ank1, Stub1, Cacna1a, Pomgnt1, Akt3, Fbxo41, Pex2, Agtpbp1, Slc9a6, Cstb, Usp14, Lyst, Fubp1, Lrp8, Unc5c, Vldlr, Camk4,
Ahi1, Gnpat, Akap12, Ap5z1, nr, Cers2, Scn8a, Arsg, Bmi1, Ppt1, Scyl1, Hexb, Mtcl1, Atxn3, Pafah1b1, Kndc1, Trpc3, Pax5, Herc2, Zic3, Phyh, Fa2h, Pdyn, Clp1, Kl,
Rpl27a, Epm2a, Rora, Spg11, Aars1, Casp3, Nr1d1, Ctnna2, Btbd9, Ndufs4, hpc, Foxb1, Atp6v0a1, Npas3, Hsd17b4, Gmppa, Gli2, Dpysl5, ag, Gabrb3, Astn1, Pfdn5, Coq8a, Crybb2, Ntrk2,
Fign, Ugt8a, Lgi1, Fgf17, Cit, Map1a, B4galt2, Met, Ptch1, Zbtb18, Ankfy1, Fmr1, Clec16a, nd, Cmya5, Lmnb2, Plcb4, Rb1, Wdr45, Cntn1, tmgc32, Tubb4a, Cend1, Adamts4, Plp1,
BY367451, Sil1, Psap, Map1b, Slc1a3, Pianp, Pds5a, Lpin2, Gjc2, Plaa, Ass1, Edaradd, Ebf2, Fkrp, Fgfr1, Fuca1, Atp7a, Herc1, Atp2b2, Matr3, Cp, Atp1b2, Mthfr, Atoh1, Tpp1,
Marveld1, Naglu, Smpd1, Erbb3, Sema4c, Myo5a, Fzd4, Cdk5r1, Ppt2, Sorcs2, Cadps2, Cbln1, Ap4b1, Micu1, Nfia, Srrm3, Gpr37l1, Cxcr4, Cbll, Inpp4a, Chp1, Slc25a46, Map2, Acbd5, Pvalb,
Prnp, Tmem161b, Grin2c, Susd4, Ank3, Clcc1, Glb1, Tor1a, Pole4, Thrb, Otx1, Qki, Htra2, Prkab1, Stk38l, Immt, Slc9a1, Khdrbs1, Sacs, Als2, Prmt8, Ncoa1, Lmx1a, Sgce, Acer3,
Sun1, Pou1f1, Elp2, Zfyve26, Arsa, Cbln1os, Atf2, Mapk8ip2, Cers1, nmf63, Cdkn2c, Mks1, Dnm1, Enho, Msx2, Cep290, Napa, Dab1, Egfr, Pax6, Glrb, Stard9, Zic4, Cntnap1, Chd7,
Il1rapl1, L1cam, Pitpna, Rmdn3, Plxna2, Dner, tip, Rogdi, Bicd2, Wdr81, Npc2, Afg3l2, Lrp2, Arcn1, Atm, Galt, Shank2, Acp2, Phyhipl, Bcl2l2, Eif2b5, Trim2, Mast1, Ptf1a, Ireb2,
Apc2, Sptbn2, Gli3, Rnu2-8, Npc1, Krt1, Dscam, Ugt1a2, En1, Hgsnat, Nfib, Cln3, Serpine2, Klhl1, Abl1, Tnik, Aff1, En2, Abcd2, Hivep2, Gas1, Clcn7, Rreb1, pogo, Morc2a,
Pi4k2a, Ccr10, Sparcl1, Ndufa1, Prex2, Tmem176b, mea, Ca8, tmgc4, bella, Inpp5a, Atxn7, Neurod4, Wwox, Dab2ip, Zfp212, Ip6k3, Skor2, Aga, Prkcg, Atxn1, Atxn2, Dgkg, Vim, Zic1,
Myh10, Taco1, Tmem67
